Organism: Homo sapiens
Source: Enrichr library Virus-Host PPI P-HIPSTer 2020
Set type: human proteins that interact, or are predicted to interact, with a virus or viral protein
Resource: http://phipster.org/

Genes (22):
- TRIB3 (tribbles pseudokinase 3)
- GSK3B (glycogen synthase kinase 3 beta)
- YWHAB (tyrosine 3-monooxygenase/tryptophan 5-monooxygenase activation protein beta)
- SFN (stratifin)
- SUMO2 (small ubiquitin like modifier 2)
- APP (amyloid beta precursor protein)
- ELAVL1 (ELAV like RNA binding protein 1)
- YWHAQ (tyrosine 3-monooxygenase/tryptophan 5-monooxygenase activation protein theta)
- FN1 (fibronectin 1)
- GRB2 (growth factor receptor bound protein 2)
- CSNK2A1 (casein kinase 2 alpha 1)
- YWHAZ (tyrosine 3-monooxygenase/tryptophan 5-monooxygenase activation protein zeta)
- BAG3 (BAG cochaperone 3)
- YWHAG (tyrosine 3-monooxygenase/tryptophan 5-monooxygenase activation protein gamma)
- TP53 (tumor protein p53)
- NPM1 (nucleophosmin 1)
- YWHAE (tyrosine 3-monooxygenase/tryptophan 5-monooxygenase activation protein epsilon)
- CDK2 (cyclin dependent kinase 2)
- YWHAH (tyrosine 3-monooxygenase/tryptophan 5-monooxygenase activation protein eta)
- EGFR (epidermal growth factor receptor)
- BRCA1 (BRCA1 DNA repair associated)
- CUL1 (cullin 1)

Gene set: Human astrovirus 5 RNA-dependent RNA polymerase
